meiotic DNA double-strand break formation involved in reciprocal meiotic recombination
Mus musculus, Gene Ontology annotations

The cell cycle process in which double-strand breaks are generated at defined hotspots throughout the genome during meiosis I resulting in meiotic recombination. Meiotic recombination is the cell cycle process in which double strand breaks are formed and repaired through a double Holliday junction intermediate.

Identifier: GO:0010780
Parent terms: is a meiotic DNA double-strand break formation; part of reciprocal meiotic recombination
Aspect: biological process
Evidence codes: IMP mutant phenotype

Genes annotated directly (1):
- Ankrd31 (ankyrin repeat domain 31): involved in, IMP PMID:31000436; IMP PMID:31003867
